Organism: Homo sapiens
Source: Harmonizome dataset TargetScan Predicted Conserved microRNA Targets
Set type: microRNA
Association: target gene-microRNA associations predicted using conserved miRNA seed sequences
Measurement: association by computational motif search

Genes (182):
CHD9 CSNK2A2 DDX5 MED13 ETS1 MTF2 DLD NLK USP47 ZNF516 QKI CBX1 PIM1 DCAF12 TMBIM6 SECISBP2L FNIP2 REEP1 FAXC ARGLU1 RNF145 FNIP1 CISD2 PHLDA2 LRRTM1
CDKN1A NAV2 RAB5C NAP1L1 PTPRG SOX5 EYA4 UTP18 RANBP9 PHF21B SHISA6 EIF4G2 SOS2 EDAR MTMR3 RFX7 SOX6 ANKRD40 HP1BP3 GLYR1 PDCD4 GABRA1 GATA4 ASB7 MYCBP
CDCA4 APC VCPIP1 PDE10A BPHL MICOS10 ARHGAP23 ILF3 AHCYL1 SNX13 PABPN1L CCDC71L TRIM67 SLC41A1 KCNN3 LRP6 RHOBTB3 FAM110B ARID2 PPP3CB PACS2 FNDC3A BHLHE41 HIC2 EPHA5
LCOR CDH2 NRIP1 EPHA3 SLC30A4 LRRC8A FZD8 POGZ KIF5B EIF4E3 DSG2 TESK2 CDK14 SLAIN2 VAV3 SCRN1 CEMIP2 SH2D5 ANKRD13C DDX3X PTAR1 FAM168B GPBP1 PTBP2 HNRNPC
DYNLT1 SH3BGRL3 KDM7A ZSWIM6 NOCT PPP2R2C SCN2B CMIP ATRN LRCH2 RAB22A EEA1 COLQ RIMS1 TCF12 IRS2 KLHL42 TBC1D22B HDAC4 MYH10 MYEF2 SATB1 PIP5K1C HOOK3 PPM1D
SP3 AAK1 SIX1 TSPAN12 SNRK H3-3B CELSR1 KPNA3 UBN2 PTPDC1 E2F1 MICU3 RBMS3 EFNB1 ZEB2 NOVA1 USP24 TSPAN3 HAPSTR1 ARID5B SYAP1 EDNRB FOXP2 TSHZ2 KCNQ5
DYRK2 PRKAR1A EML4 MTX3 EBF1 CDC27 SCN4A MEIS1 ZNF24 PCDH7 GXYLT1 NR2C2 COL4A3 IKZF2 SRCIN1 CLYBL BNC2 FEM1C SLC24A2 BCL11B EPM2AIP1 PURB TACC1 FZD4 MAP3K2
EIF5 CREBZF TRIM13 CSNK1G1 BTG1 RAB8B ENAH

Gene set: hsa-miR-208b
Link: http://www.targetscan.org/cgi-bin/targetscan/vert_70/targetscan.cgi?mirg=hsa-miR-208b
